Organism: Rattus norvegicus
Source: Rat Genome Database, Mammalian Phenotype annotations

Genes whose perturbation gives this phenotype (3):
- Pon1 (paraoxonase 1): PMID:30262871
- Ccdc39 (coiled-coil domain 39 molecular ruler complex subunit): PMID:31771992
- Gla (galactosidase, alpha): PMID:34320241

Phenotype: increased macrophage cell number
greater than the normal numbers of macrophages
Identifier: MP:0005425
Synonyms: increased macrophage numbers
Parent terms: is a increased leukocyte cell number; is a abnormal macrophage cell number
